Gene set: PECAPJ41CLONED2
Species: Homo sapiens
Database: Harmonizome dataset CCLE Cell Line Gene CNV Profiles
Description: disease: carcinoma, squamous cell (Cell Line Ontology, CLO_0008409)
Set type: cell line
Association: gene-cell line associations by copy number variation of gene across cell lines
Measurement: copy number variation by microarray

High copy number (445):
ACTN1, GALNT16, DCAF5, SLC39A9, ERH, ZFP36L1, ZFR, DROSHA, MIR4279, C5orf22, CDH6, MTMR12, EXD2, PLEKHD1, BIRC3, BIRC2, YAP1, MMP27, MMP8, PDZD2, GOLPH3, TMEM123, MMP7, MMP20, RAD51B,
CFAP300, ZNF365, GARIN2, CCDC196, FAM161B, ENTPD5, ZNF410, MIR4706, LOC100506321, CHURC1, GPX2, SPTB, PLEKHG3, RAB15, FUT8-AS1, MIR4708, KCNH5, TMEM229B, ATP6V1D, PLEK2, EIF2S1, MIR4505, FUT8, VSX2, ABCD4,
VRTN, SYNDIG1L, MLH3, ZC2HC1C, EIF2B2, MIR4709, ISCA2, NPC2, PGF, RPS6KL1, DLST, PROX2, AREL1, FCF1, LTBP2, AKAP5, ZBTB25, TEX21P, ZBTB1, HSPA2, MTHFD1, PPP1R36, ACOT6, AP5M1, GPHN,
RDH11, VTI1B, RDH12, ACOT4, PTGR2, PNMA1, WDR89, CCDC198, NAA30, KIAA0586, DACT1, TOMM20L, TIMM9, LGALS3, DLGAP5, PSMA3, ARID4A, PSMA3-AS1, GPHB5, PRCP, L3HYPDH, GPR135, JKAMP, ALDH6A1, BBOF1,
RHOJ, MAX, FNTB, CHURC1-FNTB, DAAM1, DNAL1, MIR4300, FAM76B, CEP57, MTMR2, ERO1A, PSMC6, STYX, GNPNAT1, FERMT2, FAM181B, PLEKHH1, PALS1, PIGH, SLC10A1, ZFYVE26, ARG2, KTN1-AS1, KTN1, LINC00520,
TBPL2, RPL13AP3, ATG14, ACYP1, DHRS7, YLPM1, PCNX4, PPM1A, FBXO34, ESR2, RIOX1, SGPP1, SYNE2, ERG28, EXOC5, ZFYVE1, DCAF4, RBM25, MIR4490, ESRRB, LRRC74A, ANGEL1, VASH1, SLIRP, SLIRP-OT1,
ALKBH1, CCDC177, ADCK1, CCDC90B, PTGER2, CCDC82, JRKL, MIR1260B, EED, ENDOD1, SERTAD4BP, PPP2R5E, FAM8A1, IZUMO1R, HEPHL1, SIX1, SIX6, C14orf39, PCF11, ANKRD42, ZDHHC22, CIPC, IRF2BPL, SNORA70E, RAB30-DT,
DDIAS, TRMT5, MAPK1IP1L, ACTR10, MTNR1B, TRIM64B, CCDC175, CNIH1, GMFB, CGRRF1, CDKN3, GSTZ1, NOXRED1, TMED8, VIPAS39, ISM2, AHSA1, SIX4, MIR4308, SAMD4A, GCH1, MNAT1, SOCS4, WDHD1, CDC50B,
SRSF8, NEK9, DDHD1, TMEM260, OTX2, OTX2-AS1, SMOC1, SLC8A3, SYNJ2BP-COX16, COX16, SYNJ2BP, ADAM21P1, MAP3K9, ADAM21, MED6, ADAM20P1, ADAM20, TTC9, LOC100289511, SRSF5, SMCO4, NOX4, PELI2, CCDC89, CREBZF,
TMEM126A, TMEM126B, PICALM, CCDC83, JRKL-AS1, PAPLN, BATF, TTLL5, IFT43, GPATCH2L, TGFB3, FLVCR2, MIDEAS, MIR548AL, SLC38A6, TMEM135, TYR, MED17, PSEN1, UBTFL1, SUSD6, PTGDR, GPR137C, TXNDC16, NID2,
HIKESHI, ACOT2, SAMD15, HIF1A-AS2, SNAPC1, SYT16, NUP153, ANKRD49, GPR83, MRE11, NUMB, RTN1, POMT2, MIR1260A, NGB, TMEM63C, RAB30, FAT3, KDM4D, CWC15, KDM4E, SPTLC2, MIR5580, FRMD6-AS1, TMED10,
LINC01220, FOS, NRXN3, PIWIL4, C11orf97, FUT4, AMOTL1, BMP4, JDP2, PCNX1, SNORA40, SCARNA9, SNORA8, SNORA1, SNORA32, MIR1304, BKGD, CEP295, SNORA25, SNORD5, SNORD6, TAF1D, SNORA18, LOC145474, SNORD56B,
DEUP1, ABHD12B, PYGL, TMX1, LINC00640, FOLH1B, TRIM77, SESN3, DMAC2L, CDKL1, MAP4K5, ATL1, SAV1, VSTM5, SLC36A4, FZD4, LOC100506368, OR7E2P, PRSS23, NAALAD2, DPF3, CHORDC1, SNW1, NIN, RTRAF,
CCDC81, MAML2, HIF1A, SLC35F4, ARMH4, COQ6, GRM5-AS1, RAB38, FRMD6, FRMD6-AS2, SIPA1L1, NNT, SYTL2, L2HGDH, PRKCH, GRM5, LINC03033, TRIM9, CTSC, POLE2, RPS29, LRR1, VCPKMT, ARF6, LINC01599,
LINC01588, SOS2, DNAAF2, RPL36AL, MGAT2, RGS6, KIF13A, PANX1, MIR708, MIR5579, TRIM49C, KLHDC1, KLHDC2, NEMF, ME3, SLC12A7, GALNTL6, MIR4696, POLD3, TPBGL, NEU3, CHRDL2, RNF169, XRRA1, ARRB1,
MIR326, ARHGAP42, TRPC6, TENM4, MIR3920, OR2AT4, RPS6KC1, SPCS2, GNG2, NARS2, EMSY, LRRC32, SLCO2B1, LOC283214, WNT11, ANGPTL5, B3GNT6, OMP, SNORD15A, KLHL35, SNORD15B, RPS3, CAPN5, GDPD4, MYO7A,
THAP12, SERPINH1, MOGAT2, MAP6, GDPD5, TSKU, GUCY2EP, CNTN5, UVRAG, CEP126, CLNS1A, AQP11, ACER3, PAK1, USP35, AAMDC, CFL1, MUS81, CTSW, FIBP, CCDC85B, EFEMP2, FOSL1, DGAT2, SART1,
RSF1, KCTD21, KCTD14, ALG8, NDUFC2, NDUFC2-KCTD14, THRSP, C11orf68, DRAP1, PGR, TSGA10IP, OVOL1, SNX32, GAB2, INTS4, BANF1, CATSPER1, EIF1AD, CST6, AP5B1

Low copy number (35):
PRIMA1 ASB2 CHL1 MAGI1 TMEM108 TNFRSF10C BABAM2-AS1 DSCAML1 LRRIQ1 MIR4263 RBKS TMEM33 TTC7B PEMT CDH4 COA1 WDPCP MIR599 MIR875 TEAD1 FBXL7 PRKCA MIR548AA1 MIR548D1 LINC00654
BABAM2 OLFM1 CSRNP3 OR5E1P LOC283299 BTBD9 GABRG1 IL1RAP HACD2 SPIDR
